Organism: Homo sapiens
Source: Human Phenotype Ontology gene annotations

Genes with this phenotype in their diseases (10):
- GHR (growth hormone receptor): Laron syndrome (ORPHA:633, very frequent)
- LMNA (lamin A/C): Restrictive dermopathy (ORPHA:1662, very frequent)
- OTX2 (orthodenticle homeobox 2): Agnathia-holoprosencephaly-situs inversus syndrome (ORPHA:990, very frequent)
- PAX3 (paired box 3): Craniofacial-deafness-hand syndrome (ORPHA:1529, very frequent)
- PRRX1 (paired related homeobox 1): Agnathia-holoprosencephaly-situs inversus syndrome (ORPHA:990, very frequent)
- RSPO2 (R-spondin 2): Tetraamelia-multiple malformations syndrome (ORPHA:3301, very frequent)
- SMCHD1 (structural maintenance of chromosomes flexible hinge domain containing 1): Hyposmia-nasal and ocular hypoplasia-hypogonadotropic hypogonadism syndrome (ORPHA:2250, frequent)
- TBX4 (T-box transcription factor 4): Tetraamelia-multiple malformations syndrome (ORPHA:3301, very frequent)
- WNT3 (Wnt family member 3): Tetraamelia-multiple malformations syndrome (ORPHA:3301, very frequent)
- ZMPSTE24 (zinc metallopeptidase STE24): Restrictive dermopathy (ORPHA:1662, very frequent)

Further genes annotated to more specific terms (122):
- TAF4 (TATA-box binding protein associated factor 4)
- SOX11 (SRY-box transcription factor 11)
- PURA (purine rich element binding protein A)
- MED16 (mediator complex subunit 16)
- CREBBP (CREB binding lysine acetyltransferase)
- IARS2 (isoleucyl-tRNA synthetase 2, mitochondrial)
- TWIST1 (twist family bHLH transcription factor 1)
- SRCAP (Snf2 related CREBBP activator protein)
- FLNA (filamin A)
- SOX10 (SRY-box transcription factor 10)
- VKORC1 (vitamin K epoxide reductase complex subunit 1)
- GGCX (gamma-glutamyl carboxylase)
- TGIF1 (TGFB induced factor homeobox 1)
- PORCN (porcupine O-acyltransferase)
- UBE2A (ubiquitin conjugating enzyme E2 A)
- TWIST2 (twist family bHLH transcription factor 2)
- EDNRB (endothelin receptor type B)
- ASXL3 (ASXL transcriptional regulator 3)
- CHD6 (chromodomain helicase DNA binding protein 6)
- PCNT (pericentrin)
- MYMX (myomixer, myoblast fusion factor)
- TBX1 (T-box transcription factor 1)
- SIX3 (SIX homeobox 3)
- STAG2 (STAG2 cohesin complex component)
- NFIX (nuclear factor I X)
- EDEM3 (ER degradation enhancing alpha-mannosidase like protein 3)
- FREM2 (FRAS1 related extracellular matrix 2)
- USB1 (U6 snRNA biogenesis phosphodiesterase 1)
- MYO18B (myosin XVIIIB)
- RECQL4 (RecQ like helicase 4)
- BRCA1 (BRCA1 DNA repair associated)
- MDGA2 (MAM domain containing glycosylphosphatidylinositol anchor 2)
- HNRNPK (heterogeneous nuclear ribonucleoprotein K)
- CKAP2L (cytoskeleton associated protein 2L)
- ORC4 (origin recognition complex subunit 4)
- DDR2 (discoidin domain receptor tyrosine kinase 2)
- DGCR6 (DiGeorge syndrome critical region gene 6)
- RNU4ATAC (RNA, U4atac small nuclear)
- TONSL (tonsoku like, DNA repair protein)
- OFD1 (OFD1 centriole and centriolar satellite protein)
- DGCR2 (DiGeorge syndrome critical region gene 2)
- SMARCA2 (SWI/SNF related BAF chromatin remodeling complex subunit ATPase 2)
- LMBR1 (limb development membrane protein 1)
- CTNNB1 (catenin beta 1)
- COL3A1 (collagen type III alpha 1 chain)
- PLEC (plectin)
- EDA (ectodysplasin A)
- SCNM1 (sodium channel modifier 1)
- TBC1D32 (TBC1 domain family member 32)
- AFG2A (AAA ATPase AFG2A)
- FGF3 (fibroblast growth factor 3)
- KCNJ6 (potassium inwardly rectifying channel subfamily J member 6)
- MGP (matrix Gla protein)
- UNC13A (unc-13 homolog A)
- DGCR8 (DGCR8 microprocessor complex subunit)
- CWC27 (CWC27 spliceosome associated cyclophilin)
- KDM6A (lysine demethylase 6A)
- LRRC7 (leucine rich repeat containing 7)
- CLP1 (cleavage factor polyribonucleotide kinase subunit 1)
- DYRK1A (dual specificity tyrosine phosphorylation regulated kinase 1A)
- NAA10 (N-alpha-acetyltransferase 10, NatA catalytic subunit)
- EDN3 (endothelin 3)
- TMLHE (trimethyllysine hydroxylase, epsilon)
- EXT2 (exostosin glycosyltransferase 2)
- NOG (noggin)
- SLC26A2 (solute carrier family 26 member 2)
- HDAC4 (histone deacetylase 4)
- FLNB (filamin B)
- RIPK4 (receptor interacting serine/threonine kinase 4)
- ALX1 (ALX homeobox 1)
- ALX4 (ALX homeobox 4)
- ALG9 (ALG9 alpha-1,2-mannosyltransferase)
- NALCN (sodium leak channel, non-selective)
- GRIP1 (glutamate receptor interacting protein 1)
- ESS2 (ess-2 spliceosome associated protein)
- RECQL (RecQ like helicase)
- BCR (BCR activator of RhoGEF and GTPase)
- GMNN (geminin DNA replication inhibitor)
- CPAP (centrosome assembly and centriole elongation protein)
- TRIO (trio Rho guanine nucleotide exchange factor)
- MAPK1 (mitogen-activated protein kinase 1)
- H3-3A (H3.3 histone A)
- NSUN2 (NOP2/Sun RNA methyltransferase 2)
- MADD (MAP kinase activating death domain)
- ANKRD11 (ankyrin repeat domain 11)
- FRAS1 (Fraser extracellular matrix complex subunit 1)
- MVK (mevalonate kinase)
- USH1G (USH1 protein network component sans)
- PRPS1 (phosphoribosyl pyrophosphate synthetase 1)
- SCARF2 (scavenger receptor class F member 2)
- BICRA (BRD4 interacting chromatin remodeling complex associated protein)
- ATP6V1B2 (ATPase H+ transporting V1 subunit B2)
- CRKL (CRK like proto-oncogene, adaptor protein)
- NEXMIF (neurite extension and migration factor)
- TAF6 (TATA-box binding protein associated factor 6)
- ESCO2 (establishment of sister chromatid cohesion N-acetyltransferase 2)
- EIF5A (eukaryotic translation initiation factor 5A)
- PIK3R1 (phosphoinositide-3-kinase regulatory subunit 1)
- PPP1CB (protein phosphatase 1 catalytic subunit beta)
- SIN3A (SIN3 transcription regulator family member A)
- PYCR1 (pyrroline-5-carboxylate reductase 1)
- TOP2B (DNA topoisomerase II beta)
- UBR1 (ubiquitin protein ligase E3 component n-recognin 1)
- PTCH1 (patched 1)
- TXNL4A (thioredoxin like 4A)
- KMT2D (lysine methyltransferase 2D)
- RBSN (rabenosyn, RAB effector)
- TRPS1 (transcriptional repressor GATA binding 1)
- MTX2 (metaxin 2)
- GJA1 (gap junction protein alpha 1)
- PHF21A (PHD finger protein 21A)
- HNRNPH2 (heterogeneous nuclear ribonucleoprotein H2)
- MITF (melanocyte inducing transcription factor)
- RNU4-2 (RNA, U4 small nuclear 2)
- RDH11 (retinol dehydrogenase 11)
- AHDC1 (AT-hook DNA binding motif containing 1)
- SLC37A4 (solute carrier family 37 member 4)
- PPP2R3C (protein phosphatase 2 regulatory subunit B''gamma)
- MYH3 (myosin heavy chain 3)
- TSHZ3 (teashirt zinc finger homeobox 3)
- TP63 (tumor protein p63)
- DDB1 (damage specific DNA binding protein 1)

Phenotype: Aplasia/Hypoplasia involving the nose
Underdevelopment or absence of the nose or parts thereof.
Identifier: HP:0009924
Synonyms: Decreased nasal size; Decreased size of nose
Parent terms: is a Abnormal nasal morphology
Child terms with annotated genes: Underdeveloped nasal alae (114); Hypoplasia of the nasal bone (4); Aplasia of the nose (3); Aplasia/Hypoplasia of the nasal septum (5)
